tumor necrosis factor-mediated signaling pathway
Saccharomyces cerevisiae S288C, Gene Ontology annotations

The series of molecular signals initiated by tumor necrosis factor binding to its receptor on the surface of a cell, and ending with the regulation of a downstream cellular process, e.g. transcription.

Identifier: GO:0033209
Synonyms: tumor necrosis factor-mediated signalling pathway
Parent terms: is a cytokine-mediated signaling pathway; part of cellular response to tumor necrosis factor
Aspect: biological process
Evidence codes: IBA biological aspect of ancestor

Genes annotated directly (1):
- BPH1 (Bph1p): involved in, IBA
